# ZNF536 (zinc finger protein 536)

Organism: Homo sapiens
Source: ChEA3 tissue library, upper GI
Content: genes co-expressed with the factor in samples of this tissue

Co-expressed genes (300):
FAM181A, RP3-466I7.1, NNAT, NEUROD4, TUBB1, HDAC2, PCDH17, CIRBP, STMN1, NUP93, FRG2C, SOX4, KLHDC2, CEP57L1P1, RP11-93H12.3, AC245015.1, OR6C4, GPR22, CTD-2315A10.2, RP11-678D18.1, RP11-432F4.2, RPL21P109, RP11-451O13.1, PHOX2B, CD200R1L,
GNG2, OLFM1, RP13-75G22.1, RP11-440K22.1, HEY1, CTC-448F2.3, MYT1, ASCL1, RP11-296O14.1, ZMYND12, RAB6B, CTC-260E6.2, SLC22A10, HAND2, DCX, INA, HOXB2, CCDC28A, RP11-252O18.3, RPS17P14, AC108039.1, OTP, CRISP1, GAPDHP39, AC000081.2,
RPS8P3, HNRNPCL1, TEKT5, RPL10P15, LRTM2, RP11-35D5.4, RP11-446E24.4, STMN2, RPS16P8, ZNF704, RP11-407N8.4, AC007560.1, NLRP14, PFDN4, AC006011.4, UNC79, FDPSP3, LSAMP, ANKRD34C, ANKRD30BP1, ANK2, PCDHB10, AC105399.2, RP11-134F2.7, LL0XNC01-116E7.1,
AP000350.6, RP13-140E4.1, HOXB3, PRCD, TMSB15A, CH17-5A7.1, NIFKP7, MTCYBP28, CHRNB3, XXBAC-B444P24.10, KLHL13, PNLDC1, EBF3, OR10R1P, CPXM1, JAKMIP2, FIGN, MYBL1, TCF4, LAMP5, NKAIN1, CTTNBP2, RP11-355K23B.1, PELO, RPL24,
RP11-570P14.1, RP11-83J16.1, CLASP2, FNDC9, ERC2, GET1, RP11-367G18.2, MTCL3, ELMOD2, LEKR1, DDX25, SATB1, DLG2, LSM5, RP11-32B5.2, BTG1, RP11-466F5.3, SCG3, CRB3P1, TRIM42, RP11-298A10.1, KCNMB4, RP11-83M16.4, MEX3A, RP11-545J16.1,
HRH3, OR6C71P, AF165138.7, ZEB2, CRMP1, DEFB122, BLOC1S1, RBMS3, TMEM59L, SLC5A4P1, RP11-709P2.1, SNAP91, HPF1, CD200, BLZF2P, PDZD9, ELAVL3, BEX1, VAMP2, RORB, MCRIP1, PTPN20, CAMK2N1, MARCKSL1, RPL30,
PTBP2, ZNF583, DCTN6, SOBP, TAC1, OR5P3, BUB3, ZNF569, CERKL, C2CD4D, CCDC112, ZPBP, FUNDC2, SRI, RP11-1212A22.4, SLC36A4, RP11-128B16.5, SOX10, PABPC1L, FIG4, FBP1, POLR1H, CCDC14, RPL34, NDUFB6,
NPM1P41, SEPTIN7P7, FAIM2, TMEM179, SRP14, RPSAP43, NXF3, MAPK10, TAPT1, SHISAL2B, YEATS4, LIAS, LCA5L, ENO2, AC002310.17, NECTIN3, CGA, VMAC, CADM1, TMOD2, PABPC3, PRIMA1, RPL23AP52, BICD1, TTLL7,
TRHDE, CCT6A3P, PPP1R1A, BCAN, MYEF2, RIIAD1, LY6G6D, VBP1, CRISPLD1, MEIS3, RP11-349N19.2, RP11-809N8.5, COX6B1, CHRNA3, MIR9-1HG, SCG5, GSTA4, ECEL1P2, CALM2, CYP3A51P, SNX18P8, RP11-1264N5.1, BBLN, UBE2Q2P1, CAMLG,
PCDHGB2, RP11-520B13.8, CCDC82, NR4A3, CHRNA7, SCG2, DHRS4, COMMD8, FGF13, DNAJC12, DNALI1, CLIP3, MUC7, TET1, DLGAP2, MEIS1, CCBE1, FIMP1, CR848007.5, CR769776.3, LINGO2, RAPGEF6, RP11-42D20.1, TERB1, FRA10AC1,
ADGRB3, RPL21P6, VSTM2L, BRIP1, GLRA3, MAP1LC3A, CTNND2, RTN1, SHISA4, MTCO2P11, RPS4XP21, PCDHA11, EID1, RP11-796G6.1, DIRAS2, HOXA3, GABARAP, ZNF630, C17orf67, COX16, NKAIN4, AC109829.1, RHOJ, PCDH19, NOL4,
EIF3EP1, APBA1, GAP43, FNBP1L, ANAPC11, METTL9, DYNC1I2, RPL27, SHC4, TDRP, LCA5, B3GALT1, NDUFA8, PSIP1, MTCO1P15, TMC3, H3-3A, TUBA1A, ZNF501, DLX5, RPS4XP18, RP11-51L5.2, BEX2, RNASEK-C17orf49, KMT2E
